Organism: Mus musculus
Source: Enrichr library MGI Mammalian Phenotype Level 4 2024
Set type: genes associated with a phenotype
Resource: http://www.informatics.jax.org/

Genes (40):
- Adar (adenosine deaminase, RNA-specific)
- Appl1 (adaptor protein, phosphotyrosine interaction, PH domain and leucine zipper containing 1)
- Atf6 (activating transcription factor 6)
- Atf6b (activating transcription factor 6 beta)
- BIRC8
- Brca2 (breast cancer 2, early onset)
- Casp3 (caspase 3)
- Cdkn1a (cyclin dependent kinase inhibitor 1A)
- Cops6 (COP9 signalosome subunit 6)
- Csnk1g2 (casein kinase 1, gamma 2)
- Cth (cystathionine gamma lyase)
- Dipk1c (divergent protein kinase domain 1C)
- Eif2ak2 (eukaryotic translation initiation factor 2-alpha kinase 2)
- Fan1 (FANCD2/FANCI-associated nuclease 1)
- Fanca (Fanconi anemia, complementation group A)
- Fancd2 (Fanconi anemia, complementation group D2)
- Fen1 (flap structure specific endonuclease 1)
- Hspa1a (heat shock protein family A (Hsp70) member 1A)
- Hspa1b (heat shock protein family A (Hsp70) member 1B)
- Ivns1abp (influenza virus NS1A binding protein)
- Macroh2a1 (macroH2A.1 histone)
- Pink1 (PTEN induced putative kinase 1)
- Polb (polymerase (DNA directed), beta)
- Prkdc (protein kinase, DNA activated, catalytic polypeptide)
- Prkn (parkin RBR E3 ubiquitin protein ligase)
- Rad9b (RAD9 checkpoint clamp component B)
- Raf1 (Raf1 proto-oncogene, serine/threonine kinase)
- Rasa1 (RAS p21 protein activator 1)
- Sgo1 (shugoshin 1)
- Sirt7 (sirtuin 7)
- Stc2 (stanniocalcin 2)
- Tmtc4 (transmembrane and tetratricopeptide repeat containing 4)
- Tnfrsf1a (tumor necrosis factor receptor superfamily, member 1a)
- Tpt1 (tumor protein, translationally-controlled 1)
- Traf1 (TNF receptor-associated factor 1)
- Traf2 (TNF receptor-associated factor 2)
- Trp53 (transformation related protein 53)
- Trp73 (transformation related protein 73)
- Ung (uracil DNA glycosylase)
- Vasn (vasorin)

Gene list: Increased Sensitivity To Induced Cell Death MP:0008943
